Organism: Homo sapiens
Source: Enrichr library Rummagene signatures
Set type: gene sets mined from supplementary tables of open-access papers
Resource: https://rummagene.com/

Labelled up (473):
ABCA3, ABCC8, ABHD2, ABHD5, ABHD6, ABTB2, ABTB3, ACKR3, ADAMTS20, ADAP2, ADCY4, ADCY8, ADCYAP1, ADGRB3, ADGRF4, ADGRG1, ADORA1, ADRA1A, ALDH1A3, ALDH1L1, ALK, ALOXE3, AREG, ARHGAP24, ASB2,
ATF3, ATP2A3, ATP8A2, AVP, AVPR1A, BAIAP2, BARX1, BARX2, BBLN, BCAN, BCL2L10, BHLHE40, BHLHE41, BIK, BIRC3, BMAL1, BMP2, BMP8A, BMP8B, BNC1, BPGM, C1QL2, CA12, CACNA1E, CACNA2D3,
CACNG6, CADM3, CALCA, CALCR, CAST, CBLN1, CBLN2, CBLN4, CCDC177, CCDC178, CCNA1, CCND2, CCNE1, CCR10, CD164, CD1D, CD300A, CDK17, CDK5R2, CDKN1A, CDKN2A, CDKN2B, CDX2, CEBPA, CELF2,
CELSR1, CHRDL2, CHST11, CHST2, CHST8, CIDEA, CITED1, CLDN5, CLDN6, CLDN9, CLIC5, CLSTN2, CNIH3, CNTFR, CNTNAP2, COL19A1, CPEB1, CRABP1, CRHR1, CRYBA2, CRYL1, CSMD1, CTNND2, CUX2, CXCL14,
CXCR4, CYP26B1, CYP2J2, DACH2, DCC, DGAT2, DIMT1, DIO3, DKK2, DLK1, DLX2, DLX3, DMD, DMRT1, DSCAML1, DUOX2, DUSP15, DUSP4, DUSP6, ECE2, EDN1, EGLN1, EGR2, EGR3, EGR4,
EIF2AK2, ELAVL2, ELMOD1, EMX1, EN2, ENTPD3, EOMES, EPB41L3, EPHA4, ERG, FAM43B, FBXL14, FBXL16, FBXL8, FBXO39, FERD3L, FGF12, FGF14, FGF19, FLT3, FOXD3, FOXJ1, FOXL2, FRMD4B, FRMPD1,
G0S2, GABRA2, GABRA4, GABRA5, GAD1, GADD45G, GADL1, GALNT18, GALR1, GATA4, GATA5, GBX2, GCH1, GDF7, GDNF, GHSR, GJB2, GPR158, GPR4, GPR50, GPR83, GRB10, HAND1, HAP1, HBA1,
HBA2, HBEGF, HCN4, HCRTR2, HECW2, HES1, HES2, HES7, HEY1, HID1, HLF, HMX3, HOMER3, HOXA9, HOXB2, HOXB9, HOXC13, HOXC6, HOXD13, HOXD4, HOXD8, HOXD9, HPCAL4, HRH3, HRK,
HS3ST1, HTR1B, ICAM1, IER3, IGFBP1, IHH, IL10RA, IL1RAPL2, IL6R, IL7, IMPDH1, INSM1, IRF8, IRX4, IRX6, ISL1, ITCH, ITGA2, ITPKA, ITPR1, JAG2, JPH4, JUNB, KCNA1, KCNA5,
KCNC4, KCNG1, KCNH6, KCNJ4, KCNK13, KCNK3, KCNK9, KCNMA1, KCNN4, KCTD12, KDM6B, KL, KLF14, KLF9, KLK10, KY, LGI3, LHX1, LHX2, LHX5, LHX6, LIF, LINC02210-CRHR1, LIPG, LMAN1L,
LMO1, LMO2, LPL, LPO, LRFN5, LY6H, LYPLA1, MAFB, MAPK4, MAPKAPK3, MATCAP2, MATK, MCTP1, MDGA1, ME2, MEOX2, MLPH, MMP1, MMP3, MRS2, MSC, MSX1, MT1X, MT2A, MT3,
MTERF1, MTHFS, MTSS1, MYCL, MYCLP1, MYO5A, NDRG2, NEFL, NEFM, NETO1, NEUROD2, NGEF, NGFR, NKX2-8, NKX6-2, NOL4, NPPC, NPY1R, NRG1, NRIP3, NRP2, NTN1, NTNG2, NTRK1, NTRK2,
NTRK3, NTSR1, NUP58, OCA2, OLIG2, ONECUT1, OSBP2, OTOP2, OVOL1, P2RX2, PAPOLA, PARM1, PAX3, PAX5, PAX7, PCDH17, PCDH8, PCSK2, PDE4B, PDE4DIP, PDGFB, PDHX, PELI1, PHC2, PHF21B,
PHOX2A, PHYHIPL, PIK3R5, PKP1, PLAUR, PLCG2, PMAIP1, PNMT, POLR2A, POLR3E, POU3F1, PPP1R14C, PPP1R1B, PRDM12, PREX1, PRKCH, PRKG2, PROK2, PROM1, PRPH, PTHLH, RAB31, RASD1, RASGRF1, RASGRP2,
RET, RFX4, RGS20, RGS6, RHOB, RIMS4, RIPK3, RIPK4, ROPN1, ROPN1B, RORA, RORB, RPP25, RRAD, RUBCNL, RUNX1, RUNX2, RXRG, RYR2, SCIN, SCNN1B, SCRT1, SCTR, SEMA6D, SERPINB2,
SEZ6, SEZ6L, SGPP2, SHH, SLC10A4, SLC12A5, SLC13A5, SLC16A11, SLC16A3, SLC17A7, SLC19A2, SLC22A3, SLC26A4, SLC2A14, SLC2A3, SLC30A2, SLC30A3, SLC35D3, SLC37A2, SLC5A5, SLC6A1, SLC6A15, SLC6A2, SLC6A3, SLC6A4,
SLC8A3, SLC9A2, SLCO4A1, SLCO5A1, SLITRK2, SMTN, SOCS3, SOX17, SOX21, SOX8, SP5, SPAG6, SPATS1, SPHK1, ST6GAL2, ST8SIA4, ST8SIA5, STAM2, STMN2, STXBP5L, SV2B, SV2C, SYT12, TAC1, TAL1,
TAP1, TBX15, TBX21, TCF7, TFAP2C, TFPI2, TGFA, THBD, TLR2, TMBIM6, TMEFF2, TMEM208, TMEM37, TMEM38B, TMOD2, TNFRSF11A, TNFRSF8, TNFRSF9, TNFSF9, TNIK, TNXA, TNXB, TRIB1, TRIM10, TRIM25,
TRIM36, TRIM9, TRPM3, UCP1, ULBP1, ULBP2, ULBP3, USP3, VGF, VSNL1, WNT1, WNT10A, WNT11, WNT6, WNT9B, WT1, XPO1, YES1, ZCCHC12, ZCCHC18, ZMYND15, ZNF541, ZSWIM5

Set: PMC4263151-ncomms6323-s2.xlsx-Feuil1-List Of PRC Targets Up-Regulated In Cells Undergoing Oncogenic RAS-induced Senescence
Study: PMC4263151
